ZNF648 (Homo sapiens): relations recorded in curated interaction databases

ZNF648 interacts with AXIN2 (IntAct/BioGRID) [PMID 32296183]; BEGAIN (IntAct/BioGRID) [PMID 32296183]; BICD2 (IntAct/BioGRID) [PMID 32296183]; CALCOCO2 (IntAct/BioGRID) [PMID 32296183]; CARD14 (IntAct/BioGRID) [PMID 32296183]; CCDC120 (IntAct/BioGRID) [PMID 32296183]; CCDC136 (BioGRID) [PMID 32296183]; CCDC57 (IntAct/BioGRID) [PMID 32296183]; CDR2L (IntAct/BioGRID) [PMID 32296183]; CEP70 (IntAct/BioGRID) [PMID 32296183]; CYSRT1 (IntAct/BioGRID) [PMID 32296183]; DVL3 (IntAct/BioGRID) [PMID 32296183]; EVI5L (IntAct/BioGRID) [PMID 32296183]; FSD2 (IntAct/BioGRID) [PMID 32296183]; GOLGA2 (IntAct/BioGRID) [PMID 32296183]; GOLGA6L9 (IntAct/BioGRID) [PMID 32296183]; HAP1 (IntAct/BioGRID) [PMID 32296183]; HOOK2 (IntAct/BioGRID) [PMID 32296183]; HSCB (IntAct/BioGRID) [PMID 28380382]; HSF2BP (IntAct/BioGRID) [PMID 32296183]; KANK2 (IntAct/BioGRID) [PMID 32296183]; KRTAP1-1 (IntAct/BioGRID) [PMID 32296183]; KRTAP10-8 (IntAct/BioGRID) [PMID 32296183]; KRTAP12-3 (IntAct/BioGRID) [PMID 32296183]; LDOC1 (IntAct/BioGRID) [PMID 32296183].
ZNF648 interacts with LZTS2 (IntAct/BioGRID) [PMID 32296183]; MCC (IntAct/BioGRID) [PMID 32296183]; MDFI (IntAct/BioGRID) [PMID 32296183]; MEOX2 (BioGRID) [PMID 32296183]; MID2 (IntAct/BioGRID) [PMID 32296183]; MTUS2 (IntAct/BioGRID) [PMID 32296183]; NBPF19 (BioGRID) [PMID 32296183]; NOTCH2NLA (BioGRID) [PMID 32296183]; NOTCH2NLC (IntAct) [PMID 32296183]; NUDT22 (IntAct/BioGRID) [PMID 32296183]; OSBPL3 (IntAct/BioGRID) [PMID 32296183]; PLEKHG4 (IntAct/BioGRID) [PMID 32296183]; RBAK (IntAct/BioGRID) [PMID 32296183]; RINT1 (IntAct/BioGRID) [PMID 32296183]; RUBCN (IntAct/BioGRID) [PMID 32296183]; SSX2IP (IntAct/BioGRID) [PMID 32296183]; SYNE4 (IntAct/BioGRID) [PMID 32296183]; TEX19 (IntAct/BioGRID) [PMID 32296183]; TNS2 (IntAct/BioGRID) [PMID 32296183]; TP53 (BioGRID) [PMID 32807901]; TRAF1 (IntAct/BioGRID) [PMID 32296183]; TRAF2 (IntAct/BioGRID) [PMID 32296183]; TRIM41 (IntAct/BioGRID) [PMID 32296183]; ZBTB8A (IntAct/BioGRID) [PMID 32296183]; ZCCHC13 (IntAct/BioGRID) [PMID 32296183].
ZNF648 interacts with ZNF250 (IntAct/BioGRID) [PMID 32296183]; ZNF260 (IntAct/BioGRID) [PMID 32296183]; ZNF275 (IntAct/BioGRID) [PMID 32296183]; ZNF317 (IntAct/BioGRID) [PMID 32296183]; ZNF343 (IntAct/BioGRID) [PMID 32296183]; ZNF438 (IntAct/BioGRID) [PMID 32296183]; ZNF552 (IntAct/BioGRID) [PMID 32296183]; ZNF620 (IntAct/BioGRID) [PMID 32296183]; ZNF655 (IntAct/BioGRID) [PMID 32296183]; ZNF71 (IntAct/BioGRID) [PMID 32296183]; ZNF768 (IntAct/BioGRID) [PMID 32296183]; ZNF792 (IntAct/BioGRID) [PMID 32296183]; ZNF837 (IntAct/BioGRID) [PMID 32296183]; ZRANB1 (IntAct/BioGRID) [PMID 32296183].